developmental and epileptic encephalopathy 61
Mus musculus, Alliance of Genome Resources disease annotations

A developmental and epileptic encephalopathy that has material basis in homozygous or compound heterozygous mutation in the ADAM22 gene on chromosome 7q21.

Identifier: DOID:0080434
Synonyms: ADAM22-RELATED CONDITION; DEE61; early infantile epileptic encephalopathy 61; EIEE61
Parent terms: is a early infantile epileptic encephalopathy; is a autosomal recessive disease; is a developmental and epileptic encephalopathy
Evidence codes: IEA electronic annotation

Associated genes (1):
- Adam22 (a disintegrin and metallopeptidase domain 22): implicated via orthology, IEA based on ADAM22 (Hsa)
